CM4AI U2OS Protein Localization Assemblies
Organism: Homo sapiens
Source: Enrichr
Each entry lists subunits of a protein complex or assembly.

AMYLOID PRECURSOR PROTEIN COMPLEX 2: APP, APLP2, TJAP1, APBA2, APBA3
BLOC-1 COMPLEX: GOLGA3, SNAPIN, BLOC1S3, BLOC1S4, ZC4H2, BORCS8, IFT57
CENP-H-I COMPLEX: CENPH, DHRS12, CENPI, CENPN, CENPO, CENPQ, CENPT, ITGB3BP
CHROMATIN ORGANIZATION AND METHYLATION CYCLE MAINTENANCE: MCEE, LRWD1, HMGN4, H1-4, LSM3
CHROMATIN REMODELING AND TRANSCRIPTIONAL REGULATION 2: TGIF2, SCAND1, CHD6, ZNF217, CDYL, ZNF446
CHROMATIN-ASSOCIATED CELL DIVISION COMPLEXES: PPP1CC, DSN1, SYCE1, ZFYVE9, SPC25
CILIARY ASSEMBLY: IFT70A, SLC43A3, ARL13B, IFT81, KIF2C, PRAME, IFT25, IFT38
CLATHRIN-MEDIATED ENDOCYTOSIS: FCHSD2, PICK1, AP1B1, AP2A2, EPS15L1, AP2A1, DNM3
CST COMPLEX: CTC1, EIF1AD, TEN1, STN1, DGKA
EIF3 COMPLEX 1: EIF3M, EIF3H, EIF3CL, EIF3G, EIF3D, EIF3B
EIF3 COMPLEX 2: EIF3M, EIF3I, EIF3CL, EIF3B, PRRC2B
ENDOPLASMIC RETICULUM MORPHOLOGY AND VESICULAR TRAFFIC REGULATION: LMAN1, INF2, ATL2, ATL3, TTF2
EXTRACELLULAR MATRIX ORGANIZATION SUBCOMPLEX: ZNF451, COL12A1, P3H2, C1QTNF1, MAP3K6
G-PROTEIN SIGNALING AND CELL CYCLE REGULATION: GNG2, GPSM2, RAD51C, CDK7, GNB2, GNAS, GNB4
GENE EXPRESSION AND SIGNAL TRANSDUCTION IN IMMUNE AND STRESS RESPONSES: SMAD2, P2RX6, FKBP15, TNFAIP1, ZNF622, ETV6
GID COMPLEX: GID4, WDR26, CRIPTO3, GLIPR1L2, MAEA, YPEL5, AURKAIP1
GNAS-L-GNB4-GNG2 COMPLEX: GNG2, GPSM2, GNB2, GNAS, GNB4
GOLGI APPARATUS ORGANIZATION AND SIGNALING: WWC1, PDE4DIP, GOLGA2, AKAP9, GOPC
HEMATOPOIETIC REGULATION AND BONE DEVELOPMENT: DNAJB6, SMTN, RUNX1, MIA3, KCTD13, MLF1, ZBTB20, RUNX2
IMMUNE RESPONSE MODULATION AND CELLULAR DIFFERENTIATION SIGNALING: IFNGR1, IFNLR1, MYRF, SUSD6, BMPR1A
MAPK SIGNALING PATHWAY: RPS6KA5, RPS6KA4, SLX4IP, MAPKAPK5, DUSP16
MITOCHONDRIAL AMINOACYL-TRNA SYNTH AND BRANCHED-CHAIN AMINO ACID CATABOLISM: GCSH, DBT, NARS2, NT5DC3, TRMT61B
MITOCHONDRIAL DYNAMICS AND METABOLISM: CA10, SRR, NME4, ARMCX1, MFN1
MITOCHONDRIAL FUNCTION AND REGULATION: TM2D3, ANKRD52, GFER, KIAA0232, COA7, PDK2, ZNF223
MITOCHONDRIAL LARGE RIBOSOMAL SUBUNIT: MRPL52, RHOT2, MRPL39, MRPL15, MRPL48, MRPL46
MITOCHONDRIAL METABOLIC ENZYMES: USP54, SARDH, WDR70, DCAF5, GCDH
MITOCHONDRIAL METABOLISM AND PROTEIN REGULATION: UBE2H, ACOT8, DDAH2, PLEKHO1, IVD, SIRT5
MITOTIC SPINDLE ASSEMBLY AND CELL CYCLE REGULATION: NUDC, RASSF3, FBXW11, MYO10, TUBGCP5, CDC25B
MRNA REGULATION AND DECAY: WASHC5, BABAM1, RAVER1, CNOT11, WASHC4
NELF COMPLEX: NELFA, NELFCD, NELFE, NELFB, TRIM28, ZNF689, ZNF8
NEUROTRANSMITTER REGULATION AND IRON HOMEOSTASIS: NPR1, NCOA4, SLC1A3, ATP13A3, IQSEC1
NO ANNOTATION - 16: ITPKC, KMT2E, ADAM15, TBKBP1, N4BP2L2, MPP7
NO ANNOTATION - 17: METTL13, TBC1D2B, DIXDC1, HAUS1, LURAP1, UTRN, SNTB2
NO ANNOTATION - 18: NEU3, MBNL1, TMSB4X, SSBP2, GABPB1, LRRC20, WDHD1
NO ANNOTATION - 19: ARL14EP, LRRC15, SCEL, CSTB, CTSV
NO ANNOTATION - 20: HSPA4L, CPE, UBXN2A, DMBT1, COQ9
NO ANNOTATION - 21: EXOC8, MAOA, PLIN2, COMT, CDK5RAP3
NO ANNOTATION - 22: LYRM2, CRYGS, ZNF263, FAM185A, MSTO1
NOTCH SIGNALING: NOTCH3, NOTCH2, VWCE, KPTN, FBLN5
NSL COMPLEX: PHF20, KANSL3, MCRS1, KANSL1, HCFC2
